DNA PACKAGING COMPLEX
Homo sapiens, Enrichr library COMPARTMENTS Curated 2025

Set type: proteins located in a subcellular compartment
Resource: https://compartments.jensenlab.org/Search

Genes (73):
- NDC80 (NDC80 kinetochore complex component)
- NCAPG (non-SMC condensin I complex subunit G)
- ACTL6A (actin like 6A)
- SGO2 (shugoshin 2)
- SMARCD3 (SWI/SNF related BAF chromatin remodeling complex subunit D3)
- NCAPH (non-SMC condensin I complex subunit H)
- NUF2 (NUF2 component of NDC80 kinetochore complex)
- BICRAL (BICRA like chromatin remodeling complex associated protein)
- STAG3 (STAG3 cohesin complex component)
- NCAPH2 (non-SMC condensin II complex subunit H2)
- BCL7B (BAF chromatin remodeling complex subunit BCL7B)
- SMARCA4 (SWI/SNF related BAF chromatin remodeling complex subunit ATPase 4)
- XRCC6 (X-ray repair cross complementing 6)
- BCL7C (BAF chromatin remodeling complex subunit BCL7C)
- TERT (telomerase reverse transcriptase)
- SMC3 (structural maintenance of chromosomes 3)
- BCL11B (BCL11 transcription factor B)
- H2AC4 (H2A clustered histone 4)
- TINF2 (TERF1 interacting nuclear factor 2)
- SMARCC1 (SWI/SNF related BAF chromatin remodeling complex subunit C1)
- DPF2 (double PHD fingers 2)
- SMARCD1 (SWI/SNF related BAF chromatin remodeling complex subunit D1)
- SMARCE1 (SWI/SNF related BAF chromatin remodeling complex subunit E1)
- RB1 (RB transcriptional corepressor 1)
- TDRD3 (tudor domain containing 3)
- ACD (ACD shelterin complex subunit and telomerase recruitment factor)
- SPC25 (SPC25 component of NDC80 kinetochore complex)
- TEN1 (TEN1 subunit of CST complex)
- NCR1 (natural cytotoxicity triggering receptor 1)
- RAD21 (RAD21 cohesin complex component)
- TERF1 (telomeric repeat binding factor 1)
- NCAPG2 (non-SMC condensin II complex subunit G2)
- SMARCA2 (SWI/SNF related BAF chromatin remodeling complex subunit ATPase 2)
- BRD7 (bromodomain containing 7)
- TERF2IP (TERF2 interacting protein)
- TERF2 (telomeric repeat binding factor 2)
- POTEF (POTE ankyrin domain family member F)
- BICRA (BRD4 interacting chromatin remodeling complex associated protein)
- SMARCC2 (SWI/SNF related BAF chromatin remodeling complex subunit C2)
- XRCC5 (X-ray repair cross complementing 5)
- NCAPD2 (non-SMC condensin I complex subunit D2)
- SMC1B (structural maintenance of chromosomes 1B)
- ARID2 (AT-rich interaction domain 2)
- SPC24 (SPC24 component of NDC80 kinetochore complex)
- ARID1A (AT-rich interaction domain 1A)
- PBRM1 (polybromo 1)
- SMARCB1 (SWI/SNF related BAF chromatin remodeling complex subunit B1)
- DPF1 (double PHD fingers 1)
- DPF3 (double PHD fingers 3)
- H4C15 (H4 clustered histone 15)
- ACTL6B (actin like 6B)
- RAB33B (RAB33B, member RAS oncogene family)
- SS18 (SS18 subunit of BAF chromatin remodeling complex)
- POT1 (protection of telomeres 1)
- BCL11A (BCL11 transcription factor A)
- STN1 (STN1 subunit of CST complex)
- SUZ12 (SUZ12 polycomb repressive complex 2 subunit)
- PHF10 (PHD finger protein 10)
- NCAPD3 (non-SMC condensin II complex subunit D3)
- ARID1B (AT-rich interaction domain 1B)
- BRD9 (bromodomain containing 9)
- REC8 (REC8 meiotic cohesin complex component)
- SMARCD2 (SWI/SNF related BAF chromatin remodeling complex subunit D2)
- TOP3B (DNA topoisomerase III beta)
- CTC1 (CST telomere replication complex component 1)
- RAD21L1 (RAD21 cohesin complex component like 1)
- PMEPA1 (prostate transmembrane protein, androgen induced 1)
- CENPA (centromere protein A)
- STAG2 (STAG2 cohesin complex component)
- H2BC11 (H2B clustered histone 11)
- BCL7A (BAF chromatin remodeling complex subunit BCL7A)
- SMC1A (structural maintenance of chromosomes 1A)
- SMC4 (structural maintenance of chromosomes 4)
